CTD Gene-Chemical Interactions
Organism: Homo sapiens
Source: Harmonizome
Chemical-gene interactions curated from literature

BCL2, STS, TP53 (estrone-3-O-sulfamate)
CHRM1 (Muscarinic Antagonists; A drug that binds to but does not activate muscarinic cholinergic receptors, thereby blocking the actions of endogenous acetylcholine or exogenous agonists. (Chemical Entities of Biological Interest Ontology, CHEBI_48876))
CRP, VWF (rosiglitazone-metformin combination)
CYP1A1, CYP1B1, CYP2C9, CYP2D6, CYP3A4, NR1I2 (Dihydroergotamine; Ergotamine in which a single bond replaces the double bond between positions 9 and 10. A semisynthetic ergot alkaloid with weaker oxytocic and vasoconstrictor properties than ergotamine, it is used (as the methanesulfonic or tartaric acid salts) for the treatment of migraine and orthostatic hypotension. (Chemical Entities of Biological Interest Ontology, CHEBI_4562))
TNF (corticosteroid methanetriol mixture)
CYP1A2, MAP1LC3B, PTEN, TXN (phosphatidylethanolamine)
CCKAR, FOS (denatonium benzoate)
CYP2C19, CYP2D6, CYP3A4 (Proguanil)
AHR (1,2,7,8-tetrachlorodibenzo-p-dioxin)
ABCB1 (cinchonine; Cinchonan in which a hydrogen at position 9 is substituted by hydroxy (S configuration). It occurs in the bark of most varieties of Cinchona shrubs, and is frequently used for directing chirality in asymmetric synthesis. (Chemical Entities of Biological Interest Ontology, CHEBI_27509))
APOA1 (dioleoyl ethylene glycol)
GRPR (bombesin (6-14), Tpi(6)-Leu(13)-psi(CH2NH)-Leu(14)-)
CASP3 (4-(1-benzenesulfonyl-1H-indol-2-yl)-4-hydroxycyclohexa-2,5-dienone)
IL6, TNF (luteolin-7-glucoside)
ABCB1 (4-methoxyamphetamine)
ACHE (itopride)
HRH1, IL13, IL5, IL6, NGF, SLC22A2 (epinastine; A benzazepine that is 6,11-dihydro-5H-dibenzo[b,e]azepine in which the azepine ring is fused to the e side of 4,5-dihydro-1H-imidazol-2-amine. (Chemical Entities of Biological Interest Ontology, CHEBI_51032))
PON1, PON2 (5,6,7,8-tetrahydroxy-4-oxooctanal)
CYP19A1, SLC22A2 (Nandrolone; A 3-oxo Delta(4)-steroid that is estr-4-en-3-one substituted by a beta-hydroxy group at position 17. (Chemical Entities of Biological Interest Ontology, CHEBI_7466))
MGMT (Guanine; A 2-aminopurine carrying a 6-oxo substituent. (Chemical Entities of Biological Interest Ontology, CHEBI_16235))
ABCB11, GABRE, TRH, TRHR (Chlordiazepoxide; A benzodiazepine that is 3H-1,4-benzodiazepine 4-oxide substituted by a chloro group at position 7, a phenyl group at position 5 and a methylamino group at position 2. (Chemical Entities of Biological Interest Ontology, CHEBI_3611))
ACE, MME, MMEL1, NPPA (omapatrilat)
CYP2C19, CYP3A4, HTR2A, TRH, TRHR (adinazolam; A triazolo[4,3-a][1,4]benzodiazepine having a dimethylaminomethyl group at the 1-position, a phenyl group at the 6-position and a chloro substituent at the 8-position. (Chemical Entities of Biological Interest Ontology, CHEBI_251412))
PPME1, PPP2CA (2-(4-fluorophenylsulfonyl)-3-(1-(3-nitrophenylsulfonyl)-1H-pyrrol-2-yl)acrylonitrile)
ABCC1, APP (Thiethylperazine)
EGF, EGFR, FGF2 (Aluminum Silicates)
TUBA1B (HTI-286)
ESR1 (GW 7604)
CXCL8, HMOX1, MMP1, TYMP (Thymine; A pyrimidine nucleobase that is uracil in which the hydrogen at position 5 is replaced by a methyl group. (Chemical Entities of Biological Interest Ontology, CHEBI_17821))
ATP12A, ATP4B (Sch 28080)
